# WAY-633468

Organism: Homo sapiens
Source: Probes & Drugs

Targets (8):
- F2 (coagulation factor II, thrombin): biochemical pActivity 4.04
- MAPT (microtubule associated protein tau): biochemical pActivity 5.65
- KMT2A (lysine methyltransferase 2A): biochemical pActivity 4.45
- RORC (RAR related orphan receptor C): biochemical pActivity 4.9
- MEN1 (menin 1): biochemical pActivity 4.45
- RAB9A (RAB9A, member RAS oncogene family): biochemical pActivity 5.5
- PSMD14 (proteasome 26S subunit, non-ATPase 14): biochemical pActivity 4.4
- NPC1 (NPC intracellular cholesterol transporter 1): biochemical pActivity 5.35
